Organism: Canis lupus familiaris
Source: Gene Ontology annotations
Aspect: biological process
Evidence codes: IEA electronic annotation

Genes annotated directly (2):
- C1QC (complement C1q C chain): involved in, IEA
- RARA (retinoic acid receptor alpha): involved in, IEA

Further genes annotated to more specific terms (1):
- INPP5D (inositol polyphosphate-5-phosphatase D)

GO term: negative regulation of granulocyte differentiation
Any process that stops, prevents, or reduces the frequency, rate or extent of granulocyte differentiation.
Identifier: GO:0030853
Synonyms: down regulation of granulocyte differentiation; down-regulation of granulocyte differentiation; downregulation of granulocyte differentiation
Parent terms: is a negative regulation of myeloid leukocyte differentiation; is a regulation of granulocyte differentiation
Regulates: negatively regulates granulocyte differentiation
Child terms with annotated genes: negative regulation of neutrophil differentiation (1)
